Organism: Rattus norvegicus
Source: Rat Genome Database, Mammalian Phenotype annotations

Genes whose perturbation gives this phenotype (2):
- Cdkn1b (cyclin-dependent kinase inhibitor 1B): PMID:30893315
- Tph2 (tryptophan hydroxylase 2): PMID:32909922

Phenotype: increased lung weight
greater than average weight of the lung
Identifier: MP:0005630
Parent terms: is a enlarged lung; is a abnormal lung weight
